Organism: Homo sapiens
Source: Rat Genome Database Pathway Ontology annotations
Evidence codes: ISS sequence or structural similarity

Genes annotated directly (2):
- AMD1 (adenosylmethionine decarboxylase 1): ISS PMID:10430362
- ODC1 (ornithine decarboxylase 1): ISS PMID:10430362

Pathway: putrescine metabolic pathway
Putrescine, spermidine and spermine are the only polyamines synthesized in mammalian cells. Putrescine, derived from L-ornithine, an important component of the urea cycle, is the substrate for the formation of spermidine, which is in turn the substrate for spermine formation.
Identifier: PW:0000226
Parent terms: is a polyamine metabolic pathway
